Set: Replisome
Species: Homo sapiens
Database: Harmonizome dataset COMPARTMENTS Text-mining Protein Localization Evidence Scores 2025
Description: A multi-component enzymatic machine at the replication fork which mediates DNA replication. Includes DNA primase, one or more DNA polymerases, DNA helicases, and other proteins. (Gene Ontology, GO_0030894)
Link: http://amigo.geneontology.org/amigo/term/GO:0030894
Set type: cellular component
Association: protein-cellular component associations from automated text-mining of biomedical literature
Measurement: association by text-mining

Genes (1000):
PCNA, RAD51, CDC45, CD4, WDHD1, FEN1, POLL, RAD52, DNA2, CCR5, EXO1, LRIG1, POLM, CD8A, REV1, POLD1, MCM10, TOPBP1, REV3L, PRIMPOL, CHEK1, CDT1, PIF1, SERPINA2, RAD18,
SSBP1, MUS81, POLD3, CDC6, BRCA2, WRN, DBF4, ITIH4, CLSPN, RAD50, POLR1B, TIPIN, CHEK2, POLR1A, ATM, TIMELESS, TICRR, RBBP8, POLD2, STN1, IL2, APOBEC3G, TWNK, ATRIP, GINS4,
TENT4A, SMARCAL1, BRCA1, MAD2L2, CDC7, MCM4, XRCC1, RAD9A, FANCM, ERCC1, TP53BP1, ERVW-1, SLX4, RPA3, FANCD2, TP53, BRIP1, CXCR4, ACE2, RTEL1, IFNG, IFNA1, RMI1, XPA, RAD17,
RECQL, ATRX, POLE, CD28, TOP1, APEX1, HLTF, ATAD5, PRKDC, EME1, GINS3, MCM3, MSH6, MSH3, POLH, SAMHD1, ZRANB3, HUS1, POLA1, RECQL4, XRCC6, TOP3A, TRAIP, TK2, POLD4,
ERCC2, CHTF18, RFC2, MCM6, RECQL5, CSF2, FANCI, MCM5, UNG, FBF1, PARP1, TRIM5, XRCC5, IFNB1, OGG1, MSH2, MYC, PALB2, DDX11, SPRTN, POLI, FBH1, TNF, SLX1A, CD46,
CTC1, GAPDH, ENPEP, CD69, POLE4, H2AC20, H2AC19, ERCC3, BST2, RAD23B, H3C13, H3-5, H3-4, H3-7, SRSF1, TERT, PNKP, SMC5, TMPRSS2, RADX, FURIN, XRCC4, MGME1, H2BC21, TERF1,
IL15, NEIL3, IL6, DONSON, NEIL1, EMB, PRIM1, UBE2V2, CDK2, MLH1, CD19, MDC1, PXDNL, PXDN, MRC1, POLE3, IL7, SETX, CTLA4, WRNIP1, RIGI, RFC5, RAD51C, CCR7, ETAA1,
POLE2, RBM8A, GP2, FCGR3B, CHTF8, LIG4, GLB1, H2AX, TLR7, MEIOB, NTHL1, UBE2N, APOBEC3A_B, PRIM2, POLA2, SHPRH, USP1, DNAH8, TDP1, CCNA2, EIF2AK2, SLC5A5, SPO11, PMS2, CD34,
RPP30, TOP2A, PSIP1, PMS1, IL10, ERCC6, FANCA, GTPBP1, CXCL10, LOC124905743, MUTYH, NHEJ1, DDB1, APOBEC3F, DDB2, DSCC1, IL4, POLRMT, TINF2, NSMCE2, CD274, PTPRC, CCNA1, XRCC3, SLC10A1,
RFC3, RNF8, POLG2, CD38, RMI2, RAD54B, SH2D3A, BLM, IFNAR1, ACOT1, ESCO1, GEN1, SLCO6A1, IFNA2, CDKN2A, FAAP24, RAD51D, WEE1, SMUG1, CDK1, CXCR5, PAICS, HDAC9, CACNA2D4, CD27,
RPA4, RFC4, ORC4, IRF3, SPATA22, ADCY10, ORC6, RAD51B, SMARCA4, CD40LG, ERV3-1, RNF168, FCGR2A, SMARCA2, STAT1, IL24, PLAT, CD80, CCL5, ERVFRD-1, CD209, APTX, EGFR, ISG15, IL1B,
ARHGEF6, TIGIT, LAG3, ORC5, AKT1, TDG, CLEC10A, VCP, POLGARF, POLDIP2, HLA-B, TDP2, PSEN2, CCNT1, RFWD3, RAD51AP1, IFIH1, NPTN, CCL2, TOP1MT, TLR3, MMS22L, HELB, GZMB, RNASEH2A,
LRR1, BARD1, MX1, CCL4, ERBB2, MCM8, DIAPH2, DARS1, TGFB1, CDPF1, TEFM, PDCD1, ZNF395, GINS1, PVR, SHLD2, SCD5, APOBEC3H, SMC6, CXCR3, BCL2, SUPT16H, CDK9, PAXIP1, HMCES,
GP5, IFNA14, EME2, HAVCR2, FOS, TNFRSF9, POT1, SMC3, CD86, PARP2, CCNL2, PYDC1, CCL3, CUL4A, IL7R, E2F1, PARG, CDA, IFNA4, ASF1A, CXADR, RTF2, IFNA8, CGAS, NEIL2,
IFNA5, PHGDH, TFAM, CDC25A, MCMBP, PDS5A, IFNA16, ERCC4, PRSS57, LAMP1, MX2, IFNA17, IFNA21, IFNA7, CXCL8, IFNA6, IFNA10, ASF1B, IFNA13, TONSL, PTEN, ITGAM, WWOX, PIK3CA, FOXP3,
ERCC6L, NFKB1, TLR9, INIP, HLA-A, HDAC1, MAVS, CCR6, SELL, RNF4, CCRL2, CD40, FASN, APOBEC3B, CDC27, RNASEH2B, POLN, XRCC2, SEM1, CD36, MLH3, AICDA, DNMT1, MTOR, LOC102723407,
XPC, MDM2, SLC26A5, NCAM1, UBE2I, USP7, SCAI, SMARCAD1, HELQ, CDK4, RAG2, DCLRE1A, IL2RG, WDR48, AGO2, NES, PIK3CG, NABP2, TNFRSF4, ZC3HAV1, LMO2, CASP3, H4C7, MYOM2, MTBP,
MGMT, TFPI, MCM9, ITGAX, RNASEL, PIK3CB, DBT, CLSTN1, SHLD1, IFIT1, BRD4, EP300, NPLOC4, BIRC5, DICER1, HSP90AB1, WAPL, FANCL, DNPH1, DAXX, INS, PRLH, QRFP, KIAA0753, KAT2B,
TCHP, ASZ1, HSP90AA1, RAG1, RRM2B, IRF7, SDE2, STAT2, ORC3, CTTNBP2, DARS2, INTS3, NECTIN1, CD247, SRC, DHX9, SUV39H1, CD276, GBA1, PPIA, CLPX, SLC19A1, DTL, SUGP1, DUT,
FHIT, MPG, KLKB1, UIMC1, EGF, BOD1L1, PLK1, DGUOK, CEACAM5, TXN2, GOLPH3, PDGFB, ZNF721, H1-0, SWSAP1, GALK1, TCF7L1, MRE11, TMEM11, ANXA5, TLR4, ESCO2, IL18, GPT, BACH2,
XAB2, SLAMF1, FANCC, SIRT1, JUN, IFITM3, H2AZ1, UBE2K, TBP, RNF20, HSF2BP, NIPBL, LGALS4, TBK1, POLK, DCAF1, TTK, CSF3, SMARCC1, OAS1, SUMO1, KAT5, TRIM28, CETN2, TRIM22,
THBS1, DIAPH3, UBC, CHD7, FANCF, RAD21, CPSF6, KLRK1, ARTN, FANCG, ALKBH1, SERPINA5, ICAM1, PLG, FOXN2, DROSHA, APEX2, KMT5A, CUL2, TLR2, TOP2B, CD2, CD44, NAALADL1, TBL1X,
TNPO3, PIAS2, GALE, CSF1, IFI16, FCGR2B, POLR2A, FASLG, APOBEC3D, HROB, EEPD1, KAT2A, APOBEC3C, SPSB4, STAT5B, FAF1, CD81, ESR1, F9, CTSL, IL1A, MBD4, FLT3LG, PAXX, EXO5,
ADA, IFITM1, IGHMBP2, TBX21, UHRF1, FAAP100, NUCB1, DDX53, MCM7, ICOS, TNFRSF14, CD163, CLEC4M, SIRT2, MYBPH, STAT3, MMS19, ZNF629, ZNF763, ZNF44, ZNF501, PGK1, ZNF436, LOX, EPRS1,
CTNNB1, FANCE, SUPT5H, BRAF, MMP11, ERVV-1, FAN1, TCEA1, SIGLEC1, ZNF569, TNFSF9, HNRNPA1, ZUP1, SKP1, CXCL9, PCLAF, EZH2, FANCB, B3GAT1, BFSP2, ABL1, HCRT, CCND1, PIK3C3, EEF1A1,
TNFSF4, NF1, HPRT1, H2BC5, RB1, PMEPA1, SDHC, SENP3, EHMT2, IRF1, IL13, TCEA2, TCEA3, FAM111A, EXOG, KLRC1, TLR8, UFD1, DDX1, SUB1, APLF, SPECC1, IFIT2, RRM2, ACKR1,
GRPEL1, SLFN11, NABP1, MYD88, ITGA4, SPSB3, MYB, CD58, MYCN, ADAR, RNF2, SSRP1, FAAP20, CNTN3, NPC1, UPRT, MRTFB, HERC5, QRFPR, XPO1, SMARCA5, IDH1, TRAT1, PPP1CA, CUL4B,
CCL19, SERINC5, PSMA7, DDX3X, GYPC, CTCF, IL5, UBXN7, LPA, IFNL1, MYCBP2, TFB2M, LMNB1, DLL3, PPP1R12C, OCA2, FOLH1, DCT, CCR2, DCLRE1B, IL3, MDK, NCR1, ISG20, CUL1,
EEF1A2, SHLD3, DNTT, RRM1, JAK1, HORMAD2, HSPA4, UBE2T, PIAS1, YY1, CD68, HIF1A, HDAC2, SWI5, NECTIN4, DDI1, TYMS, CWC15, SENP6, MUC1, ERCC8, TFRC, H2BC15, CDK7, CR2,
PSCA, CHD4, DHFR, IL3RA, STAT5A, CTAG1B, PDE6B, AMPD2, DNAJC5, SETDB1, DPP4, POLDIP3, AXL, SULT1E1, TFF2, H2BC14, H2BC26, CCR8, H2BC17, UVSSA, PROM1, H2BC3, H2BC18, GTF2H1, IL13RA2,
HRAS, H2BC11, H2BK1, ICAM3, RBX1, H2BW1, H2BW2, H2BC12L, HORMAD1, UBL3, DSG2, APOBEC1, H2BC13, B2M, TNFSF10, IL17RA, IFITM2, H2BC9, MAPK3, MSH4, CDK6, CXCR6, AGTR2, SLPI, H2BC1,
RPS27A, USP11, CD83, IDO1, RPAIN, SETMAR, H2BC12, COL18A1, CCNB1, CASP8, SHH, BCL2L1, RSAD2, IRF9, SFR1, PPRC1, H2BC4, CENPA, MMUT, DIABLO, SETD2, SDHB, LEP, RTF1, NUP153,
TERF2, HEXIM1, SOX2, CDCA5, CBX5, KLRG1, CUL5, CXCL11, MND1, KCNN3, HNRNPU, HLA-C, ACE, EXD2, XRN1, CENPX, ITGAE, RPL11, SRCAP, IFIT3, LRWD1, PIAS4, NPY, SETD1A, DHX36,
CTRL, GTF2H5, CDC25C, NFKBIA, CREB1, CYCS, HBZ, MAU2, BCL6, GTF2H4, CASP1, ESPL1, CCR3, CENPS-CORT, YBX1, CXCL1, NOG, CCNH, IL2RA, CD55, FAM3B, CCL20, PDGFRA, IFNL3, FSBP,
TRH, ELOB, SUCLA2, ARID1A, PGK2, BRD2, BANF1, MSLN, NCR3, TMC6, CHAF1A, SLF2, DDX5, KITLG, OLIG2, ALKBH2, KAT7, SLX4IP, KIT, NEDD8, ENDOV, MTERF1, NTSR1, KDM1A, FN1,
TNFRSF8, LAMC3, FBXL4, NR3C1, AQR, OAS2, PURA, TYRP1, CDC34, PDS5B, NEDD4, TRIM25, CXCL13, CTSB, CDC20, UPF1, PLP2, BCL11B, POTEF, LCK, TNNC1, MCL1, SUPT6H, CTSS, TYRO3,
DHX58, GPR15, AURKB, GFAP, EGR1, COMMD3-BMI1, CSRP1, MRNIP, SYCP3, CXCL12, LMNB2, CYB5R3, CKB, PSMD5, XRN2, BCR, POMC, NRAS, TRIM26, PMEL, NPFF, CKM, NPM1, GUSB, KLRB1,
RELA, IL15RA, CD1C, SMARCA1, LRIF1, DNAJC28, SYCP1, HMGB1, CEP70, CD33, CASP9, EPCAM, CBX3, AGRP, CHD1, CMBL, PECAM1, IKBKE, CKMT2, CKMT1B, EOMES, CENPV, CHML, SUPT4H1, GMNN,
SLC9C1, GAN, CDKN1B, IFNL2, GTF2H2, HDAC3, CD160, HSPD1, GADD45A, TEN1, HELLS, TNFRSF18, CALR, RNASEH2C, MAGEA3, FCGR1A, SERPINA1, ZNF79, IL21, FOXM1, ALPP, DHH, KLRD1, TNFRSF1A, CRYBG1,
TH, MAPK1, RANBP2, LMNA, TECRL, HLA-E, DAND5, NUDT1, DEDD, SLC52A1, MPV17, NSMCE3, KIR3DL1, UBA1, BAX, POU5F1, GINS2, RUNX1, DHFR2, HNMT, SLC20A2, AASDHPPT, EWSR1, TOP3B, SKIC2
